# immunodeficiency 54

Organism: Xenopus tropicalis
Source: Alliance of Genome Resources disease annotations
Evidence codes: IEA electronic annotation

A NK cell deficiency characterized by severe intra- and extrauterine growth retardation, microcephaly, decreased numbers of CD56(dim) natural killer cells, adrenal insufficiency, and recurrent viral infections that has material basis in homozygous or compound heterozygous mutation in the MCM4 gene on chromosome 8q11.21.

Associated genes (1):
- mcm4 (minichromosome maintenance complex component 4): implicated via orthology, IEA based on MCM4 (Hsa)

Identifier: DOID:0111967
Synonyms: familial isolated natural killer cell deficiency; IMD54; natural killer cell and glucocorticoid deficiency with DNA repair defect; NKCD; NKGCD; primary immunodeficiency due to MCM4 deficiency
Parent terms: is a autosomal recessive disease; is a NK cell deficiency; is a DNA Repair-Deficiency Disorders
